Relations of Homo sapiens HINT1 in MSigDB transcription factor motif sets, through Pathway Commons

HINT1 has its expression controlled by AHR; GATA1; GATA4; LMO2; MAFG; NFE2L1; NRF1.